GO term: JUN kinase kinase activity
Species: Rattus norvegicus
Database: Gene Ontology annotations
Description: Catalysis of the phosphorylation of tyrosine and threonine residues in a c-Jun NH2-terminal kinase (JNK), a member of a subgroup of mitogen-activated protein kinases (MAPKs), which signal in response to cytokines and exposure to environmental stress. JUN kinase kinase (JNKK) is a dual-specificity protein kinase kinase and requires activation by a serine/threonine kinase JUN kinase kinase kinase.
Identifier: GO:0008545
Synonyms: JNKK
Parent terms: is a MAP kinase kinase activity
Aspect: molecular function
Evidence codes: IBA biological aspect of ancestor; IDA direct assay; IEA electronic annotation; ISO sequence orthology

Genes annotated directly (2):
- Map2k7 (mitogen activated protein kinase kinase 7): enables, IDA PMID:10051439; IDA PMID:11849756; IDA PMID:17064355; IBA; 2 more
- Map2k4 (mitogen activated protein kinase kinase 4): enables, IDA PMID:17064355; IDA PMID:7768885
